Organism: Drosophila melanogaster
Source: Alliance of Genome Resources curated wild-type expression

Genes expressed here (2):
- cas (castor): (embryonic stage 11, immunohistochemistry) PMID:11071757
- nerfin-1 (nervous fingers 1): (embryonic stage 11, in situ reporter) PMID:19056518

Further genes annotated to more specific terms (37):
- ase (asense)
- wor (worniu)
- gsb-n (gooseberry-neuro)
- sc (scute)
- klu (klumpfuss)
- Cad74A (Cadherin 74A)
- vg (vestigial)
- Kr (Kruppel)
- pdm2 (POU domain protein 2)
- vnd (ventral nervous system defective)
- sim (single-minded)
- en (engrailed)
- ems (empty spiracles)
- Dr (Drop)
- eg (eagle)
- zfh1 (Zn finger homeodomain 1)
- pros (prospero)
- unc-4 (unc-4)
- jing (jing)
- mirr (mirror)
- B-H2 (BarH2)
- svp (seven up)
- run (runt)
- per (period)
- ey (eyeless)
- wg (wingless)
- ac (achaete)
- B-H1 (BarH1)
- hkb (huckebein)
- unpg (unplugged)
- fd59A (forkhead domain 59A)
- lov (jim lovell)
- NetA (Netrin-A)
- l(1)sc (lethal of scute)
- spdo (sanpodo)
- E(spl)m8-HLH (Enhancer of split m8, helix-loop-helix)
- toy (twin of eyeless)

Structure: stage 4 neuroblast
A neuroblast delaminating in the fourth wave of neuroblast delamination from the ventral neurectoderm. This wave begins during embryonic stage 11, ending in late stage 11. The S4 neuroblasts delaminate into columns in between the existing intermediate and lateral columns of neuroblasts (Doe, 1992).
Identifier: FBbt:00001409
Parent terms: is a neuroblast
Child terms with annotated genes: neuroblast NB2-1 (7); neuroblast NB2-4 (9); neuroblast NB4-4 (6); neuroblast NB5-4 (8); neuroblast MNB (19); neuroblast NB3-3 (10); neuroblast NB5-7 (1)
